# Cutis marmorata telangiectatica congenita

Organism: Homo sapiens
Source: Human Phenotype Ontology gene annotations

A congenital vascular malformation that presents as localized or generalized erythematous-telangiectatic lesions with a reticular pattern; the lesions are almost always present at birth or develop in the first days of life. Cutis marmorata telangiectatica congenita (CMTC) appears as marble-like pattern (mottling) on the surface of the skin. In contrast to cutis marmorata, the marbling is more severe and always visible.

Genes with this phenotype in their diseases (2):
- PIK3CA (phosphatidylinositol-4,5-bisphosphate 3-kinase catalytic subunit alpha): megalencephaly-capillary malformation-polymicrogyria syndrome (OMIM:602501)
- NOTCH1 (notch receptor 1): Adams-Oliver syndrome 5 (OMIM:616028, 4/6)

Identifier: HP:0025107
Parent terms: is a Capillary malformation
